HEPH (Homo sapiens): relations recorded in curated interaction databases

HEPH interacts with FBXO6 (BioGRID) [PMID 22268729]; GLRX3 (IntAct) [PMID 32296183]; HRAS (BioGRID) [PMID 30442766]; KRAS (BioGRID) [PMID 30442766]; NRAS (BioGRID) [PMID 30442766]; SLX4IP (BioGRID) [PMID 31495888].